Organism: Homo sapiens
Source: Enrichr library DisGeNET
Set type: genes associated with a disease
Resource: https://www.disgenet.org

Genes (28):
ATP13A3, MMP14, MIR424, PRPF38B, CCNA1, HSPA4, RBM45, CDKN2A, PTEN, HLA-DRB1, MAL, VEGFA, NCR2, TSPAN1, HLA-G, SLC6A5, RUBCNL, STS, IL1A, IL1B, PYCARD, MIR375, HRAS, TAFA4, MIR34A,
SLC6A2, MMP2, NET1

Gene list: High Grade Cervical Intraepithelial Neoplasia
